Organism: Homo sapiens
Source: ChEA3 tissue library, lung
Content: genes co-expressed with the factor in samples of this tissue

Co-expressed genes (300):
ARHGDIB, WIPF1, CDC42SE2, FYB1, MAPRE2, BIN2, OSTF1, YPEL5, ARL6IP5, IQGAP2, IPCEF1, TSC22D3, ITM2A, EVI2A, ARHGEF3, IKZF1, P2RY10, PRKCQ, FGFR1OP2, DAZAP2, DOK2, PIK3CG, GPSM3, PRKCB, NFATC2,
CD96, CCL5, PIK3IP1, SEPTIN6, ORAI1, CTSW, PRDM1, GMFG, SLA, FYN, PTGER4, CCND3, ARHGAP25, LCP1, GPR18, RHOH, SLA2, CYTIP, MFNG, SARAF, PRKCH, RASGRP1, IRF2, SKAP1, ABI1,
RORA, FERMT3, AL078584.1, CD37, JAK3, N4BP2L1, KCNA3, KMT2E, INPP5D, RAP1B, PRKACB, CELF2, PTPN22, DENND1C, PTPRC, APBB1IP, PCGF5, LAT, SNX20, FLI1, STK4, CD84, RASSF5, ITK, CCSER2,
SIDT1, FBXO7, GNG2, BTG1, TOMM20P2, KLHL28, TMEM71, PARP8, SP140, HERPUD2, ELMO1, HCLS1, ACAP1, TPST2, CD28, SIAH2, SH2D2A, DEF6, MBP, TNFRSF1B, RAB8B, SYTL3, LCP2, RCSD1, CYFIP2,
ZNF831, RP11-75L1.2, GAB3, USP20, PIP4K2A, TRAT1, TENT5C, SH2D1A, B2M, TERF2IP, R3HDM4, HLA-E, CRBN, CDC14A, CDKN2D, ARID5A, CD53, CD69, CXCR4, ARAP2, PPP3CC, TNFSF8, IRAK4, ADIPOR1, IL10RA,
STAT4, LEPROTL1, FGD3, PIK3R1, HLA-C, DUSP2, MAP4K1, GALM, RASGRP2, EVI2B, SMAP2, TAGAP, CD48, GTF2B, ICOS, IL16, CD226, MIER1, RASAL3, PNRC1, RAC2, CRLF3, SUSD3, TRAF3IP3, IL2RG,
PYHIN1, CD5, VSIR, SELPLG, LY9, LPAR5, TAP1, GPR171, PLCL2, SNAI3, C11orf21, GIMAP7, TSPAN32, TMEM50A, BTN3A1, TANK, UCP2, RGS1, MPZL3, MGAT4A, ITGA4, SAMSN1, LCK, CIDEB, ZFP36L2,
ARHGAP9, GIMAP4, LRRC8C, ADORA2A, MAT2B, FOXO1, IL21R, SRGN, SAMD3, HECA, STAT5A, ISG20, MYO1G, PSTPIP1, CD99, CYLD, CD3E, PPP1R16B, AOAH, RAB33A, PAIP2, HLA-B, MBNL1, CREM, CARD16,
ADGRE5, ARHGAP45, TESPA1, HBP1, CLEC2B, UGP2, LSP1, ICAM2, BCL11B, NCK2, ASB8, CBLB, CLEC2D, ITGAL, PDE4B, TUBA4A, GNA13, GBP2, TBX21, HCST, PLEK, SCML4, AKIRIN2, CMTM6, SELENOT,
ABI3, ZC3HAV1, SASH3, APOBEC3H, CREBRF, FTH1P22, ARHGAP15, RIOK3, SLC9A9, TMEM140, STK17A, MORC3, PPM1M, ITGB2, PTGDR, LAPTM5, PIK3R5, TRBC1, PTPN7, CDKN2AIP, SERPINB9, DEDD, GABARAPL2, DNAJB6, RP11-705C15.2,
ISCU, CRTAM, BATF, CNST, SEPTIN1, RCAN3, ICAM3, DCK, NCR3, PIM1, PTK2B, PEBP1P3, H3P6, CAMK4, HACD4, CTD-2021K4.1, GPBP1, STK17B, DOCK2, ZAP70, KIF2A, TMEM131L, CST7, DENND2D, CNPY3,
SLAMF1, IL27RA, SH3BGRL, CXCR6, P2RY8, IL12RB2, CD247, VAV3, SLC71A1, RP11-23J18.1, FCMR, CCDC69, RNF38, RASSF1, GRAP2, ABTB1, LTA, ZMYM5, EOMES, CCNH, RABGAP1L, CEP85L, STX11, GNGT2, ARHGAP30

Transcription factor: ELF1 (E74 like ETS transcription factor 1)
